PD091257
Homo sapiens, Probes & Drugs

Targets (4):
- OPRD1 (opioid receptor delta 1): cellular pActivity 5.64
- OPRM1 (opioid receptor mu 1): cellular pActivity 6.84
- OPRK1 (opioid receptor kappa 1): cellular pActivity 7.17
- OPRL1 (opioid related nociceptin receptor 1): cellular pActivity 9.1
